Organism: Dictyostelium discoideum
Source: Gene Ontology annotations
Aspect: molecular function
Evidence codes: IBA biological aspect of ancestor; IEA electronic annotation; ISS sequence or structural similarity

Genes annotated directly (1):
- DDB_G0275181 (methylmalonyl coenzyme A racemase): enables, IEA; ISS; IBA

GO term: methylmalonyl-CoA epimerase activity
Catalysis of the reaction: (R)-methylmalonyl-CoA = (S)-methylmalonyl-CoA.
Identifier: GO:0004493
Parent terms: is a racemase and epimerase activity
